Set: SIX4
Species: Homo sapiens
Database: Harmonizome dataset Pathway Commons Protein-Protein Interactions
Description: SIX homeobox 4. This gene encodes a member of the homeobox family, subfamily SIX. The drosophila homolog is a nuclear homeoprotein required for eye development. Studies in mouse show that this gene product functions as a transcription factor, and may have a role in the differentiation or maturation of neuronal cells. [provided by RefSeq, May 2010] (NCBI Entrez Gene Database, 51804)
Link: http://www.ncbi.nlm.nih.gov/gene/51804
Set type: interacting protein
Association: protein-protein associations from low-throughput or high-throughput protein-protein interaction data
Measurement: association by data aggregation

Genes (7):
EYA2, EYA3, KDM6A, SUMO2, TCOF1, TLE1, TLE3
